# Systemic Scleroderma

Organism: Homo sapiens
Source: DisGeNET, curated associations
Class: Disease or Syndrome

Associated genes (19):
- IRF5 (interferon regulatory factor 5): score 0.50; CTD; 1 papers
- STAT4 (signal transducer and activator of transcription 4): score 0.50; CTD; 1 papers
- CD247 (CD247 molecule): score 0.46; CTD; 1 papers
- TNIP1 (TNFAIP3 interacting protein 1): score 0.44; CTD; 1 papers
- PSORS1C1 (psoriasis susceptibility 1 candidate 1): score 0.42; CTD; 1 papers
- COL1A2 (collagen type I alpha 2 chain): score 0.40; CTD; 1 papers
- CCN2 (cellular communication network factor 2): score 0.40; CTD; 1 papers
- HLA-DQB1 (major histocompatibility complex, class II, DQ beta 1): score 0.40; CTD; 1 papers
- RHOB (ras homolog family member B): score 0.33; CTD; 1 papers
- CCN1 (cellular communication network factor 1): score 0.33; CTD; 1 papers
- SIRT1 (sirtuin 1): score 0.33; CTD; 1 papers
- HDAC5 (histone deacetylase 5): score 0.32; CTD; 1 papers
- S1PR5 (sphingosine-1-phosphate receptor 5): score 0.31; CTD; 1 papers
- ACTA2 (actin alpha 2, smooth muscle): score 0.30; CTD; 1 papers
- NECTIN2 (nectin cell adhesion molecule 2): score 0.30; CTD; 1 papers
- FSTL1 (follistatin like 1): score 0.30; CTD; 1 papers
- PHF21A (PHD finger protein 21A): score 0.30; GENOMICS_ENGLAND; 1 papers
- SIRT7 (sirtuin 7): score 0.30; CTD; 1 papers
- XYLT2 (xylosyltransferase 2): score 0.30; GENOMICS_ENGLAND; 0 papers

UMLS: C0036421
